Organism: Xenopus tropicalis
Source: Alliance of Genome Resources disease annotations
Evidence codes: IEA electronic annotation

Associated genes (1):
- kras (KRAS proto-oncogene, GTPase): implicated via orthology, IEA based on KRAS (Hsa)

Disease: pancreatic mucinous cystadenoma
Identifier: DOID:7235
Synonyms: pancreatic mucinous cystic neoplasm
Parent terms: is a pancreatic cystadenoma
